DSCAML1 (Homo sapiens): relations recorded in curated interaction databases

DSCAML1 interacts with DYRK1A (IntAct) [PMID 35914814]; MAGI2 (IntAct/BioGRID) [PMID 12421765]; MAGI3 (IntAct/BioGRID) [PMID 12421765]; MKRN2 (BioGRID) [PMID 32460013]; PLCL2 (IntAct/BioGRID) [PMID 12421765]; PRNP (BioGRID) [PMID 36543142]; RNF123 (BioGRID) [PMID 29676528].